radial glia-guided pyramidal neuron migration (GO:0140650)
Rattus norvegicus, miEAA, GO Annotations indirect mature

microRNAs (1):
- rno-miR-139-5p
